CCL21
Homo sapiens, Harmonizome dataset Pathway Commons Protein-Protein Interactions

chemokine (C-C motif) ligand 21. This antimicrobial gene is one of several CC cytokine genes clustered on the p-arm of chromosome 9. Cytokines are a family of secreted proteins involved in immunoregulatory and inflammatory processes. The CC cytokines are proteins characterized by two adjacent cysteines. Similar to other chemokines the protein encoded by this gene inhibits hemopoiesis and stimulates chemotaxis. This protein is chemotactic in vitro for thymocytes and activated T cells, but not for B cells, macrophages, or neutrophils. The cytokine encoded by this gene may also play a role in mediating homing of lymphocytes to secondary lymphoid organs. It is a high affinity functional ligand for chemokine receptor 7 that is expressed on T and B lymphocytes and a known receptor for another member of the cytokine family (small inducible cytokine A19). [provided by RefSeq, Sep 2014] (NCBI Entrez Gene Database, 6366)

Link: http://www.ncbi.nlm.nih.gov/gene/6366
Set type: interacting protein
Association: protein-protein associations from low-throughput or high-throughput protein-protein interaction data
Measurement: association by data aggregation

Genes (11):
- GOT2 (glutamic-oxaloacetic transaminase 2)
- LRRK2 (leucine rich repeat kinase 2)
- LRRK1 (leucine rich repeat kinase 1)
- UBQLN4 (ubiquilin 4)
- IGFBP7 (insulin like growth factor binding protein 7)
- CTSD (cathepsin D)
- CCR7 (C-C motif chemokine receptor 7)
- CCR10 (C-C motif chemokine receptor 10)
- GRK6 (G protein-coupled receptor kinase 6)
- CXCL13 (C-X-C motif chemokine ligand 13)
- VCAN (versican)
